# intracellular protein-containing complex

Organism: Xenopus tropicalis
Source: Gene Ontology annotations
Aspect: cellular component
Further genes annotated only to more specific terms: 613
Evidence codes: IEA electronic annotation

A protein-containing complex located intracellularly.

Genes annotated directly: part of, IEA (4):
- cct8 (chaperonin containing TCP1 subunit 8)
- dars1 (aspartyl-tRNA synthetase 1)
- eef1e1 (eukaryotic translation elongation factor 1 epsilon 1)
- psmb8 (proteasome 20S subunit beta 8)

Identifier: GO:0140535
Parent terms: is a protein-containing complex
Child terms with annotated genes: ubiquitin ligase complex (210); proteasome complex (42); proteasome core complex (18); cAMP-dependent protein kinase complex (14); CAAX-protein geranylgeranyltransferase complex (2); calcineurin complex (4); protein kinase CK2 complex (2); aminoacyl-tRNA synthetase multienzyme complex (9); proteasome core complex, alpha-subunit complex (7); TRAPP complex (12); CCR4-NOT complex (11); CCR4-NOT core complex (5); beta-catenin destruction complex (6); RNA polymerase complex (80); glutamyl-tRNA(Gln) amidotransferase complex (3); BLOC complex (15); protein acetyltransferase complex (71); ubiquitin conjugating enzyme complex (5); mannosyltransferase complex (4); nucleotide-activated protein kinase complex (5); guanyl-nucleotide exchange factor complex (19); ribonuclease H2 complex (3); CBM complex (2); Bcl3-Bcl10 complex (1); I-kappaB/NF-kappaB complex (1); elongator holoenzyme complex (5); RNA cap binding complex (10); aryl hydrocarbon receptor complex (7); Hedgehog signaling complex (1); TOR complex (7); DNA polymerase complex (15); DBIRD complex (1); methionine adenosyltransferase complex (2); nonhomologous end joining complex (5); CRD-mediated mRNA stability complex (2); tRNA-splicing ligase complex (7); centralspindlin complex (2); cytosolic [4Fe-4S] assembly targeting complex (4); ciliary transition fiber (5); BORC complex (7); protein folding chaperone complex (9); endonuclease complex (28)
